Compound: XD14
Species: Homo sapiens
Database: Probes & Drugs

Targets (5):
- BRD4 (bromodomain containing 4): inhibitor; biochemical pActivity 6.8
- BRPF1 (bromodomain and PHD finger containing 1): biochemical pActivity 4.42
- BRDT (bromodomain testis associated): inhibitor; biochemical pActivity 5.92
- BRD3 (bromodomain containing 3): inhibitor; biochemical pActivity 6.42
- BRD2 (bromodomain containing 2): inhibitor; biochemical pActivity 6.77
